Abnormal globus pallidus morphology
Homo sapiens, DisGeNET, all sources

UMLS: C4025706
Class: Anatomical Abnormality

Score 0.1 to 0.3 (10):
KCNQ2, MMUT, NDUFB8, NDUFS2, SURF1, SCO2, NDUFAF3, SLC30A10, C19orf12, CYP2U1
